siRNA-independent facultative heterochromatin formation
Candidozyma auris, Gene Ontology annotations

The formation of facultative heterochromatin into a heterochromatin domain, enriched in histone H3 methylated on lysine 9 (H3K9me), by a process independent of small interfering RNAs.

Identifier: GO:1902794
Synonyms: heterochromatin island assembly; heterochromatin island formation; siRNA-independent facultative heterochromatin assembly
Parent terms: is a facultative heterochromatin formation
Aspect: biological process
Evidence codes: IEA electronic annotation

Genes annotated directly (1):
- B9J08_003876: acts upstream of or within, IEA
